# subapical part of cell

Organism: Homo sapiens
Source: Gene Ontology annotations
Aspect: cellular component
Evidence codes: IEA electronic annotation; IMP mutant phenotype

The region of a polarized cell that is just below the apical region. For example, in a polarized epithelial cell, the apical region has an exposed surface and lies opposite to the basal lamina that separates the epithelium from other tissue so the subapical region is further from the exposed surface and closer to the basal lamina.

Genes annotated directly (2):
- BBLN (bublin coiled coil protein): located in, IMP PMID:33857431
- CROCC (ciliary rootlet coiled-coil, rootletin): located in, IEA

Identifier: GO:0120219
Synonyms: subapical region of cell
Parent terms: is a cellular anatomical structure
